L-pipecolate oxidase activity
Sus scrofa, Gene Ontology annotations

Catalysis of the reaction: L-pipecolate + O2 = 2,3,4,5-tetrahydropyridine-2-carboxylate + H2O2 + H+. Delta1-piperideine-6-carboxylate is also known as 2,3,4,5-tetrahydropyridine-2-carboxylate.

Identifier: GO:0050031
Parent terms: is a oxidoreductase activity, acting on the CH-NH group of donors, oxygen as acceptor
Aspect: molecular function
Evidence codes: IBA biological aspect of ancestor; IEA electronic annotation

Genes annotated directly (2):
- LOC100515508: enables, IBA
- PIPOX (pipecolic acid and sarcosine oxidase): enables, IEA; IBA
